# nuclear DNA replication

Organism: Mus musculus
Source: Gene Ontology annotations
Aspect: biological process
Evidence codes: IBA biological aspect of ancestor; IMP mutant phenotype

The DNA-dependent DNA replication that occurs in the nucleus of eukaryotic organisms as part of the cell cycle.

Genes annotated directly (4):
- Atad5 (ATPase family, AAA domain containing 5): involved in, IMP (part of cell population proliferation; occurs in B cell) PMID:25404367
- Donson (downstream neighbor of SON): involved in, IBA
- Rny3 (RNA, Y3 small cytoplasmic (associated with Ro protein)): acts upstream of or within, IMP PMID:19657016
- Zfp830 (zinc finger protein 830): acts upstream of or within, IMP (occurs in fibroblast) PMID:21191184

Further genes annotated to more specific terms (23):
Brca2 Cdc45 Cdk1 Cdk2 Cdt1 Dna2 Fzr1 Gins1 Gmnn Lig1 Mcm2 Mcm3 Mcm4 Mcm5 Mcm6 Mcm7 Pcna Pola1 Rad51 Recql5 Rtel1 Tk1 Upf1

Identifier: GO:0033260
Synonyms: DNA replication involved in S phase; DNA replication involved in S-phase; nuclear cell cycle DNA replication
Parent terms: is a cell cycle DNA replication
Child terms with annotated genes: pre-replicative complex assembly involved in nuclear cell cycle DNA replication (1); premeiotic DNA replication (6); telomere maintenance via semi-conservative replication (4); DNA replication preinitiation complex assembly (4); nuclear cell cycle DNA replication initiation (6); DNA strand elongation involved in nuclear cell cycle DNA replication (1); mitotic DNA replication (17)
